Organism: Rattus norvegicus
Source: Gene Ontology annotations
Aspect: molecular function
Evidence codes: IEA electronic annotation; ISO sequence orthology; ISS sequence or structural similarity

Genes annotated directly (1):
- Minpp1 (multiple inositol-polyphosphate phosphatase 1): enables, ISS; IEA; ISO

GO term: inositol hexakisphosphate 4-phosphatase activity
Catalysis of the reaction: myo-inositol hexakisphosphate + H2O = 1-myo-inositol 1,2,3,4,5-pentakisphosphate + phosphate.
Identifier: GO:0008707
Synonyms: 4-phytase activity; 6-phytase activity
Parent terms: is a inositol hexakisphosphate phosphatase activity
